VGF
Homo sapiens, Harmonizome dataset Pathway Commons Protein-Protein Interactions

VGF nerve growth factor inducible. This gene is specifically expressed in a subpopulation of neuroendocrine cells, and is upregulated by nerve growth factor. The structural organization of this gene is similar to that of the rat gene, and both the translated and the untranslated regions show a high degree of sequence similarity to the rat gene. The encoded secretory protein also shares similarities with the secretogranin/chromogranin family, however, its exact function is not known. [provided by RefSeq, Jul 2008] (NCBI Entrez Gene Database, 7425)

Link: http://www.ncbi.nlm.nih.gov/gene/7425
Set type: interacting protein
Association: protein-protein associations from low-throughput or high-throughput protein-protein interaction data
Measurement: association by data aggregation

Genes (33):
ACTN4 ADRM1 CLNS1A DBN1 EEF1D EIF3J EIF4B GRB2 HSP90AA1 HSP90AB1 LRRK1 LRRK2 MAX MYC NRF1 POLDIP3 PRKN PRPSAP2 QPCTL RNF2 RPLP1 RPS15 RPSA SHC1 SPIN1
SPTAN1 SPTBN1 SUZ12 TUBB TUBB4B YWHAE YWHAG YWHAQ
